# hereditary spastic paraplegia 63

Organism: Rattus norvegicus
Source: Alliance of Genome Resources disease annotations
Evidence codes: IEA electronic annotation

A hereditary spastic paraplegia that has material basis in mutation in the AMPD2 gene on chromosome 1p13.

Associated genes (1):
- Ampd2 (adenosine monophosphate deaminase 2): implicated via orthology, IEA based on AMPD2 (Hsa)

Identifier: DOID:0110814
Synonyms: autosomal recessive spastic paraplegia 63; spastic paraplegia 63; SPG63
Parent terms: is a autosomal recessive disease; is a hereditary spastic paraplegia
